Disease: Hyponatremia
Species: Homo sapiens
Database: Comparative Toxicogenomics Database
Identifier: MESH:D007010

Marker or mechanism genes (4):
- AVP (arginine vasopressin): PMID 6920297
- IFNG (interferon gamma): PMID 3091246
- OXT (oxytocin/neurophysin I prepropeptide): PMID 19397503, 3923190, 6407273
- TRPV4 (transient receptor potential cation channel subfamily V member 4): PMID 19666518
